# NatA complex (GO:0031415)

Organism: Homo sapiens
Source: miEAA, GO Annotations indirect mature

microRNAs (176):
hsa-let-7b-5p, hsa-miR-101-5p, hsa-miR-103a-3p, hsa-miR-106b-5p, hsa-miR-122-5p, hsa-miR-1229-3p, hsa-miR-124-3p, hsa-miR-125a-3p, hsa-miR-126-5p, hsa-miR-1275, hsa-miR-128-3p, hsa-miR-130a-3p, hsa-miR-130b-3p, hsa-miR-1324, hsa-miR-149-5p, hsa-miR-155-5p, hsa-miR-16-5p, hsa-miR-17-5p, hsa-miR-181a-5p, hsa-miR-181b-5p, hsa-miR-181c-5p, hsa-miR-181d-5p, hsa-miR-1825, hsa-miR-186-5p, hsa-miR-18a-3p,
hsa-miR-192-5p, hsa-miR-194-3p, hsa-miR-197-3p, hsa-miR-199a-5p, hsa-miR-199b-5p, hsa-miR-20a-5p, hsa-miR-20b-5p, hsa-miR-21-5p, hsa-miR-2113, hsa-miR-2115-5p, hsa-miR-215-3p, hsa-miR-215-5p, hsa-miR-216a-3p, hsa-miR-218-5p, hsa-miR-26b-5p, hsa-miR-27a-3p, hsa-miR-27b-3p, hsa-miR-296-5p, hsa-miR-301a-3p, hsa-miR-301b-3p, hsa-miR-302c-5p, hsa-miR-3064-5p, hsa-miR-3126-3p, hsa-miR-3135b, hsa-miR-3143,
hsa-miR-3147, hsa-miR-3149, hsa-miR-3170, hsa-miR-3183, hsa-miR-330-3p, hsa-miR-342-5p, hsa-miR-3652, hsa-miR-3663-5p, hsa-miR-3666, hsa-miR-3681-3p, hsa-miR-370-5p, hsa-miR-371a-5p, hsa-miR-371b-5p, hsa-miR-372-5p, hsa-miR-373-5p, hsa-miR-374b-5p, hsa-miR-3929, hsa-miR-3934-3p, hsa-miR-3934-5p, hsa-miR-3977, hsa-miR-423-3p, hsa-miR-4264, hsa-miR-4276, hsa-miR-4278, hsa-miR-4295,
hsa-miR-4423-5p, hsa-miR-4425, hsa-miR-4430, hsa-miR-4436a, hsa-miR-4447, hsa-miR-4472, hsa-miR-4477a, hsa-miR-4477b, hsa-miR-4478, hsa-miR-4505, hsa-miR-4524b-3p, hsa-miR-4525, hsa-miR-454-3p, hsa-miR-4651, hsa-miR-4664-5p, hsa-miR-4665-5p, hsa-miR-4668-5p, hsa-miR-4700-3p, hsa-miR-4716-5p, hsa-miR-4723-3p, hsa-miR-4723-5p, hsa-miR-4794, hsa-miR-4795-3p, hsa-miR-4797-3p, hsa-miR-496,
hsa-miR-5000-3p, hsa-miR-5010-5p, hsa-miR-504-3p, hsa-miR-510-3p, hsa-miR-510-5p, hsa-miR-512-5p, hsa-miR-516a-3p, hsa-miR-516b-3p, hsa-miR-5190, hsa-miR-519d-3p, hsa-miR-520d-5p, hsa-miR-524-5p, hsa-miR-543, hsa-miR-548at-5p, hsa-miR-548az-5p, hsa-miR-548c-3p, hsa-miR-548t-5p, hsa-miR-552-5p, hsa-miR-5572, hsa-miR-5587-5p, hsa-miR-5589-5p, hsa-miR-5693, hsa-miR-5787, hsa-miR-590-3p, hsa-miR-600,
hsa-miR-6073, hsa-miR-608, hsa-miR-6131, hsa-miR-616-5p, hsa-miR-625-5p, hsa-miR-632, hsa-miR-635, hsa-miR-6501-5p, hsa-miR-6504-5p, hsa-miR-664a-5p, hsa-miR-6724-5p, hsa-miR-6728-3p, hsa-miR-6737-5p, hsa-miR-6747-5p, hsa-miR-6756-5p, hsa-miR-6766-5p, hsa-miR-6769b-3p, hsa-miR-6773-3p, hsa-miR-6773-5p, hsa-miR-6774-5p, hsa-miR-6776-3p, hsa-miR-6782-5p, hsa-miR-6789-5p, hsa-miR-6801-5p, hsa-miR-6812-5p,
hsa-miR-6816-3p, hsa-miR-6819-5p, hsa-miR-6824-5p, hsa-miR-6825-5p, hsa-miR-6842-3p, hsa-miR-6843-3p, hsa-miR-6844, hsa-miR-6848-3p, hsa-miR-6851-3p, hsa-miR-6855-5p, hsa-miR-6870-5p, hsa-miR-6894-5p, hsa-miR-7106-5p, hsa-miR-7111-3p, hsa-miR-7111-5p, hsa-miR-7154-3p, hsa-miR-7162-5p, hsa-miR-744-3p, hsa-miR-764, hsa-miR-765, hsa-miR-766-5p, hsa-miR-7847-3p, hsa-miR-8080, hsa-miR-92a-2-5p, hsa-miR-93-5p,
hsa-miR-98-5p
